presynaptic active zone
Homo sapiens, Harmonizome dataset COMPARTMENTS Text-mining Protein Localization Evidence Scores

A specialized region of the plasma membrane and cell cortex of a presynaptic neuron; encompasses a region of the plasma membrane where synaptic vesicles dock and fuse, synaptic vesicles, and a specialized cortical cytoskeletal matrix. (Gene Ontology, GO_0048786)

Set type: cellular component
Association: protein-cellular component associations from automated text-mining of biomedical literature
Measurement: association by text-mining

Genes (204):
BSN, RIMS1, GPX5, GPX4, ERC1, GPX1, CAPZA1, SOD2, CTBP2, CAT, PCLO, UNC13A, ERC2, PHF20, HSF4, RIMS2, UNC13B, PPFIA1, PPFIA3, CACNA1F, LIF, GSR, ARHGEF17, GRM7, AANAT,
TOB1, CABP4, RIMS4, PDZD11, CTBP1, G6PD, OTOF, ZNF224, KLK4, SYP, POLR2I, ESS2, CPLX3, EFHC2, ANTXR1, GNG13, KIF3A, RCVRN, TRPM1, CD248, IQSEC2, IAPP, FUS, MMP20, ZNF81,
CNOT8, RIMBP3, GPR179, COPG1, GRIA4, AMBN, HTRA3, ASMT, CPLX4, PYM1, AMELX, ALB, ENAM, PROZ, PICK1, EFHC1, TULP1, APOC2, WDR13, MPO, PHF6, GDF5, PKDCC, GUCA1B, RGS11,
TSPOAP1, IQSEC3, MAPK8IP3, ITGA2, TBKBP1, FBLIM1, GCDH, CABP7, AMELY, MGAM, CHGA, GRM2, RD3, GRM8, REG1B, ALDH5A1, SYN1, DNAJC5, SLC17A7, GEN1, GNAO1, TTYH1, STX1A, GRM4, IQSEC1,
VEZF1, UNC13C, BDNF, VAPA, ATM, MAGEE1, RPS19BP1, CALN1, GABRD, EPHB3, GSTA3, NLGN2, GSTA4, GSTA2, KARS1, SHANK3, GSTA1, CABP2, CADM1, GRM1, HAND2, NRXN1, DNMBP, RIMS3, IMMP1L,
AVPR2, EPHA4, LRRC4, MAPT, MARCHF7, SCN10A, RAB3A, PDP2, FEZF1, PFN2, FGF14, FBXW7, DNAAF10, SLC25A26, SNRNP40, F2, FEZF2, TH, CALB1, VSX2, POU4F1, ELANE, NYX, CSF2RA, SYNJ1,
SRR, NTNG2, GRM6, DNAH8, PLPP6, SEM1, GIT1, RHO, OPLAH, RETREG1, ADCY8, CASK, TUFT1, GGT1, GIN1, LNX1, PDSS1, HMGCL, PFN4, ENO2, FBL, HBE1, XYLT1, CHURC1, CS,
UBE4B, ARFGAP3, SSNA1, LIAS, PFN1, KIRREL2, LIN7C, CACNA1C, NGEF, RGN, KRT36, SPAG9, PAH, SAG, SYT2, RPH3A, CNR1, S1PR4, CLDN14, EPHB2, CALM2, CALM3, CALM1, CRP, SST,
GAST, DECR1, SFTPA2, GSTM2
